cytidine kinase activity
Saccharomyces cerevisiae S288C, Gene Ontology annotations

Catalysis of the reaction: ATP + cytidine = ADP + CMP.

Identifier: GO:0043771
Parent terms: is a nucleoside kinase activity
Aspect: molecular function
Evidence codes: IEA electronic annotation

Genes annotated directly (2):
- DAS2 (putative uridine kinase DAS2): enables, IEA
- URK1 (uridine kinase URK1): enables, IEA
